# Fascioliasis

Organism: Homo sapiens
Source: Enrichr library Rare Diseases AutoRIF ARCHS4 Predictions
Set type: genes associated with a disease
Resource: https://amp.pharm.mssm.edu/geneshot/

Genes (200):
ABCD1 ACSL1 ADORA2A AMPD3 ANAPC2 ANXA11 AP5B1 AP5Z1 APH1A APOBR AQP9 ARAP1 ARHGAP27 ARHGEF11 ARHGEF2 ARRB2 BCL3 C1QC C5AR1 CAPZB CCR1 CCR5 CD14 CD274 CD4
CD68 CEBPB CH507-9B2.1 CHMP4B CHST15 CLCN7 CREG1 CSF1R CSK CTDSP1 CTSB CTSD CTSH CTSS CTSZ CYBA CYBB CYTH1 DHX58 DNM2 EFHD2 EHBP1L1 EHD1 ELF4 ELL
EMILIN2 FBRS FCGRT FMNL1 FOSL2 FURIN GAA GAK GBP2 GMIP GNAI2 GPR84 GRAMD1A GRINA GRK2 GRN HCK HCLS1 HELZ2 HLA-A HLA-B ICAM1 IFI30 IFNGR2 IGF2R
IL10RA IL13RA1 IL4R IRF5 ISY1-RAB43 ITGAX KHNYN KLF13 LAMP1 LAPTM5 LCP1 LGALS9 LILRB1 LILRB2 LILRB3 LILRB4 LITAF LRP10 LYN MAN2B1 MAP2K3 MAPKAPK2 METRNL MGAT1 MINK1
MOB3C MSC MVP MYO1G MYO9B N4BP1 NADK NCF1 NCF2 NFKB1 NFKB2 NFKBIE NINJ1 NOD2 NPL NUCB1 OGFR OSCAR PACSIN2 PARP10 PARP12 PFKFB3 PIK3AP1 PIK3R5 PILRA
PIM3 PLAUR PLEKHM2 PLEKHO1 PLEKHO2 PNPLA6 PPM1M PPP1R18 PPP6R1 PRKCD PSAP PTPN1 RAB35 RAB5C RAPGEF1 RELB RHOG RIN3 RNF19B RPS6KA1 RXRA SBNO2 SDF4 SECTM1 SEPTIN9
SH3BP1 SIGLEC1 SIGLEC9 SIRPA SLC15A3 SLC43A2 SMAP2 SPHK1 SPI1 SQOR SRC STAT6 STK40 STX11 STXBP2 SUN2 TAP1 TBC1D2B TCIRG1 TEP1 TFE3 TFEB TGFB1 TGOLN2 THEMIS2
TICAM1 TLN1 TLR2 TMBIM1 TMEM127 TNFAIP2 TNFRSF14 TNFRSF1A TNFRSF1B TNIP1 TOM1 TPCN1 TPP1 TRAF1 TRIM25 TYK2 TYMP UNC93B1 UPF1 USF2 VASP WDR81 ZC3H12A ZDHHC5 ZNF710
